Organism: Candidozyma auris
Source: Gene Ontology annotations
Aspect: molecular function
Evidence codes: IEA electronic annotation

Genes annotated directly (1):
- B9J08_004121: enables, IEA

GO term: cullin family protein binding
Binding to a member of the cullin family, hydrophobic proteins that act as scaffolds for ubiquitin ligases (E3).
Identifier: GO:0097602
Parent terms: is a protein binding
